Organism: Homo sapiens
Source: Enrichr library PFOCR Pathways 2023
Set type: genes read from a pathway figure of a published paper
Resource: https://pfocr.wikipathways.org/

Genes (10):
BCR, CD22, CD40, CD80, CD86, CSF1, IL33, TLR7, TLR8, TLR9

Gene list: PMC8039950 F3
Study: PMC8039950
